microRNA set: neurofilament (GO:0005883)
Species: Homo sapiens
Database: miEAA, GO Annotations indirect mature

microRNAs (38):
- hsa-let-7a-5p
- hsa-miR-106b-5p
- hsa-miR-124-3p
- hsa-miR-1252-3p
- hsa-miR-1307-3p
- hsa-miR-133a-3p
- hsa-miR-142-3p
- hsa-miR-1470
- hsa-miR-155-5p
- hsa-miR-20a-3p
- hsa-miR-3127-3p
- hsa-miR-3179
- hsa-miR-32-5p
- hsa-miR-335-5p
- hsa-miR-3646
- hsa-miR-381-5p
- hsa-miR-4433a-5p
- hsa-miR-4433b-5p
- hsa-miR-4469
- hsa-miR-4635
- hsa-miR-4646-3p
- hsa-miR-4667-3p
- hsa-miR-4764-5p
- hsa-miR-526b-5p
- hsa-miR-544a
- hsa-miR-578
- hsa-miR-6126
- hsa-miR-615-3p
- hsa-miR-627-3p
- hsa-miR-6738-3p
- hsa-miR-6756-3p
- hsa-miR-6759-3p
- hsa-miR-6864-5p
- hsa-miR-6882-5p
- hsa-miR-7515
- hsa-miR-9-5p
- hsa-miR-92a-3p
- hsa-miR-9500
